Factor: ZFP36L2 (ZFP36 like 2 zinc finger CCCH-type)
Species: Homo sapiens
Database: ChIP-Atlas target genes
Method: ChIP-seq peaks within 1 kb of the transcription start site, averaged over public experiments; at most 1,000 genes are listed

Genes ranked by mean peak score (486):
NPAS4, XKR7, IQSEC3, MTRNR2L2, CELSR3, HTR5A, L1CAM, GLRA1, MTRNR2L8, EPHA10, CPLX2, RAB37, MAPK8IP2, SCRT1, CHGB, LHFPL5, SNAP25, BARHL1, UNC80, OGDHL, ANK1, SLC12A5, NPPB, CYB5R4, SRRM3,
SST, PTPRN, GRM2, PDE1C, CHGA, SLC39A3, CPNE9, RANBP3, CCDC92B, NRSN1, MMP24, STMN3, MARCHF4, DNAJC6, SCGN, HPCA, TMEM181, NTSR2, KCNH6, GRM1, WDR74, VWC2L, PRMT5, STX16, GJA10,
CRH, AP3B2, HS3ST2, CHRM4, SVOP, KCNH4, PGBD5, NDUFAF1, CHRNB2, KCNK12, KDM3A, SEZ6, SCAMP5, VGF, GRIA2, PLEKHM3, CDC16, IRF9, ZNFX1, CTXN2, NDUFAF5, ESF1, AARS2, LEMD3, PIK3R3,
SLC7A6OS, PRMT7, TPH2, RUNDC3A, HES3, RPL10A, FUS, RBM28, SYP, TMEM242, TACO1, APOA2, S100A8, SIRT4, DNMT3A, VPS25, HEATR5A, HRH3, NRL, PMVK, EIF2B3, PEX3, ADAT2, H4C12, KANSL3,
ANKRD36C, DSTYK, SCRT2, LONP2, ABCC11, KATNA1, CDK5RAP1, NDUFS3, KBTBD4, SLC38A2, RTN2, CCNL1, HEMK2, OPRM1, SRSF2, MFSD11, MRPL44, BRMS1L, TM9SF1, RAD54L2, SMARCD2, TSC1, GFI1B, CDH23, MOB4,
SRP54, CLVS1, NSG2, IKZF3, COPS7B, CDIP1, PRORP, PPP2R3C, EXOSC6, POLR3D, SF3B6, FAM228B, PDE4C, MTX2, ANKRD36, AAR2, TMEM179, SCG3, PTPRS, MAPK8IP1, PSMD3, NABP1, C17orf75, LRRC59, GTF3C3,
STAT3, NOL7, SNRPB2, SEZ6L2, ASPHD1, NPDC1, GPR6, DPY19L4, AP3S2, RTEL1, FAM227B, DTWD1, AOC2, ACSL6, LACC1, FMNL3, CCDC122, PLS1, NUP107, FTL, INTS12, GSTCD, COX16, CCDC83, RPL31,
ENOSF1, XPC, NME1-NME2, NME1, LSM3, ACSL3, NUP153, MOCS3, DPM1, PHF20, IPO4, EXD2, DDIT4, ATIC, RNF130, RABGGTA, EIF4A3, DTD2, WFDC3, MRPS5, DNTTIP1, THOC1, RANBP2, ANO10, ABHD5,
SNAP47, RPL5, NDUFB3, JMJD4, GADD45B, HYCC2, ZFYVE1, SELENOP, NEU1, ID1, SGK1, POLE4, MTF2, THADA, RBM12, POLR2J3, NMNAT1, LZIC, DCAF10, CPNE1, ZNF709, ZNF461, PRPSAP1, MRPL39, KLF11,
ATP6V1B2, TAMM41, NMS, POLG, PRLHR, FABP1, MED23, LRRC37A3, HDAC4, CHD8, ACTL6B, ZFP1, USP14, TBL3, RPL3, EBAG9, MFF, AGGF1, SRSF3, RPL18A, P4HA1, NSUN5, DDX1, CPNE4, USP40,
C12orf57, AP1G2, POLDIP3, GMCL1, CRNKL1, CFAP61, CFAP418, ZFYVE27, TRIP4, TMA16, TINF2, RPS6, CERS6, WDR45B, OPA1, MITD1, H4C3, GOPC, FRA10AC1, DHRS4, TOMM34, NSFL1C, NDUFC2-KCTD14, NDUFC2, H4C15,
H4C14, GPR158, GCFC2, ERI1, ZNF391, ZNF337, TSPAN10, SSBP1, PAQR4, OSBPL8, NPLOC4, UBOX5, NOL11, G3BP1, FASTKD5, ATXN2L, C19orf53, HBQ1, CRLS1, TMEM18, SRSF6, SCFD1, PRDX1, PCNX4, NMRAL1,
MIA2, MBIP, HOMER1, HMOX2, THUMPD1, HINT3, EAPP, SUPT7L, SLC4A1AP, PPM1G, CLK1, PRR3, HASPIN, GOSR1, GNL1, CWC25, TIGD1, PNN, COXFA4, NUCLEOLIN, MRPL58, HNRNPC, EIF4E2, C2CD5, RPL37,
RPL24, PIGL, NUF2, CTNNB1, RPL21, WDR36, SAR1B, PREPL, PDK1, LPIN3, KNL1, HTR1A, CMTR2, CAMKMT, ZNF23, TOB2, PFN2, CALM2, XRN2, TRMU, MRPS34, MNAT1, GRPEL2, EME2, DNAJC10,
TEFM, MRPS23, ING3, IKZF5, ATF4, ACADSB, RPS7, RPL38, LATS1, HECTD1, DCP1A, CPPED1, VPS9D1, TTI2, GFM1, CUL9, VRK1, PITRM1, HSP90AB1, IFT70A, TOP3B, TM9SF4, SCAF8, PPWD1, CENPK,
UTP3, TAF1B, RSRP1, MRPL40, MRPL21, IGHMBP2, HIRA, ACTR3, PNPT1, H3-3B, ABCC6, ZNF843, ZNF442, ZBTB45, TMX3, CCDC102B, ARPC1A, SMG8, MRPL3, GTF2H2C, GTF2H2, COPS8, ABT1, TVP23B, RSPH3,
NOL10, HBS1L, FASTKD2, PSMA6, FAM177A1, DRAP1, C11orf68, ZNF875, SNRPB, GPN3, FAM216A, RETSAT, ZC3H6, SNF8, SEC22B, RPS15A, TTC4, CBFA2T2, SMIM26, SF3B5, RBM45, POLR2C, ZNF721, TRMT44, TRAF7,
TNPO1, PSMD14, PIGG, FITM2, ACOX3, CNTRL, C5, THUMPD2, PYURF, PIGY, LRP10, HERC3, NMT1, MRTFB, KIFC1, DCAKD, ZNF286A, UCKL1, PDCL3, MTG1, DNAJC27, DNAH14, TUBD1, TOMM6, RPS6KB1,
B3GAT3, TMEM230, ID2, RBBP5, LUC7L, TSLIG3B, AFG1L, RSL1D1, NUFIP2, TMEM186, PTP4A2, PMM2, CCT8, CCDC146, UNC50, THUMPD3, POLR3E, PGBD2, COA5, SDHAF4, TRMO, MRPS15, FZD5, NET1, SMARCAL1,
INTS5, HEXA, DHRS4L2, VARS2, NUBP1, COG7, TMEM101, CDC42, UQCC6, NHEJ1, CALM1
